ZNG1F (Homo sapiens): relations recorded in curated interaction databases

ZNG1F interacts with CLEC16A (BioGRID) [PMID 36538041]; DTWD2 (BioGRID) [PMID 33961781]; ELK1 (IntAct/BioGRID) [PMID 31980649]; HDAC7 (IntAct/BioGRID) [PMID 28514442]; OGT (BioGRID) [PMID 32994395]; RAF1 (BioGRID) [PMID 36244648]; TRIM67 (BioGRID) [PMID 36215168]; ZNG1A (IntAct/BioGRID) [PMID 26186194, 28514442, 33961781]; ZNG1B (IntAct) [PMID 28514442].